Organism: Mus musculus
Source: Mouse Genome Informatics, Mammalian Phenotype annotations of single-gene genotypes

Genes whose perturbation gives this phenotype (3):
- Mocos (molybdenum cofactor sulfurase): Mocos<em2(IMPC)Ics>/Mocos<em2(IMPC)Ics> PMID:35372998
- Slc17a3 (solute carrier family 17 (sodium phosphate), member 3): Slc17a3<em1Araka>/Slc17a3<em1Araka> PMID:38641061
- Xdh (xanthine dehydrogenase): Xdh<tm1Fink>/Xdh<tm1Fink> PMID:19667249

Phenotype: increased circulating hypoxanthine level
an increased amount of hypoxanthine in the blood compared to the normal state
Identifier: MP:0031487
Synonyms: increased blood hypoxanthine level
Parent terms: is a abnormal circulating hypoxanthine level
